Organism: Homo sapiens
Source: DSigDB
Evidence: text mining of abstracts

Genes named with it (1):
- AOX1 (aldehyde oxidase 1): PMID 22031625, 22522748, 23358259, 23651075, 20444863, 24329499

Compound: zaleplon
